GO term: steroid 17-alpha-monooxygenase activity
Species: Rattus norvegicus
Database: Gene Ontology annotations
Description: Catalysis of the reaction: a C21-steroid + O2 + reduced [NADPH--hemoprotein reductase] = a 17alpha-hydroxy-C21-steroid + H+ + H2O + oxidized [NADPH--hemoprotein reductase].
Identifier: GO:0004508
Synonyms: steroid 17-alpha-hydroxylase activity; steroid 17-alpha-hydroxylase-C17-20 lyase activity
Parent terms: is a steroid hydroxylase activity; is a oxidoreductase activity, acting on paired donors, with incorporation or reduction of molecular oxygen, reduced flavin or flavoprotein as one donor, and incorporation of one atom of oxygen
Aspect: molecular function
Evidence codes: IBA biological aspect of ancestor; IDA direct assay; IEA electronic annotation; ISO sequence orthology; ISS sequence or structural similarity

Genes annotated directly (1):
- Cyp17a1 (cytochrome P450, family 17, subfamily a, polypeptide 1): enables, IDA PMID:2786990; IEA; ISS; IBA; 1 more
